Organism: Mus musculus
Source: Mouse Genome Informatics, Mammalian Phenotype annotations of single-gene genotypes

Genes whose perturbation gives this phenotype (12):
- Lhx9 (LIM homeobox protein 9): Lhx9<tm1Lmgd>/Lhx9<tm1Lmgd> PMID:10706291
- Cbx2 (chromobox 2): Cbx2<tm1Cim>/Cbx2<tm1Cim> PMID:9641679; Cbx2<tm1Ykf>/Cbx2<tm1Ykf> PMID:9641679
- Ar (androgen receptor): Ar<Tfm>/Y PMID:5452809; Ar<Tfm>/Y PMID:18401008; Ar<tm1.1Verh>/Y PMID:14745012; 4 more
- Gadd45g (growth arrest and DNA-damage-inducible 45 gamma): Gadd45g<tm1Mhol>/Gadd45g<tm1Mhol> PMID:23102581; Gadd45g<tm1Jni>/Gadd45g<tm1Jni> PMID:23102580
- Ods: Ods<Tg(Dct-Tyr)1220Ove>/Ods<Tg(Dct-Tyr)1220Ove> PMID:11101852
- Wnt4 (WNT family member 4): Wnt4<tm1Amc>/Wnt4<tm1Amc> PMID:9989404
- Tcf21 (transcription factor 21): Tcf21<tm1Jrt>/Tcf21<tm1Jrt> PMID:15289436
- Amhr2 (anti-Mullerian hormone type 2 receptor): Amhr2<tm1Bhr>/Amhr2<tm1Bhr> PMID:8895659; Amhr2<tm3(cre)Bhr>/Amhr2<tm3(cre)Bhr> PMID:12368913
- Nr5a1 (nuclear receptor subfamily 5, group A, member 1): Nr5a1<tm1Enl>/Nr5a1<tm1Enl> PMID:8563022; Nr5a1<tm1Jmi>/Nr5a1<tm1Jmi> PMID:7479914; Nr5a1<tm1Klp>/Nr5a1<tm1Klp> PMID:8187173; 1 more
- Amh (anti-Mullerian hormone): Amh<tm1Bhr>/Amh<tm1Bhr> PMID:7954809; Amh<tm3.1Bhr>/Amh<tm3.1Bhr> PMID:10571183; Amh<tm2Bhr>/Amh<tm2Bhr> PMID:10571183; 2 more
- Sry (sex determining region of Chr Y): X/Sry<POS> PMID:7089579; X/Sry<CB> PMID:7089579
- Cyp11a1 (cytochrome P450, family 11, subfamily a, polypeptide 1): Cyp11a1<tm1Bcc>/Cyp11a1<tm1Bcc> PMID:12145347

Phenotype: secondary sex reversal
secondary sexual phenotype is not consistent with the chromosomal sex, i.e., internal and/or external genitalia are inconsistent with chromosomal sex
Identifier: MP:0001939
Parent terms: is a abnormal secondary sex determination; is a sex reversal
